Transcription factor: RAX (retina and anterior neural fold homeobox)
Species: Homo sapiens
Database: ChEA3 tissue library, endocrine glands
Content: genes co-expressed with the factor in samples of this tissue

Co-expressed genes (300):
SSMEM1, RP1-142F18.2, RP11-385M4.3, AC079325.5, UBTFL1, CTD-2619J13.1, RP11-346J10.3, CSAG4, CD300C, CTB-16J4.1, MTAPP1, GUCY2F, PPM1AP1, NXF4, MIA, OVOL3, GPR142, CYP2C18, AKAP17BP, OR2W2P, RP11-296L22.7, CKAP2P1, RP11-1149M3.2, ZNF844, CTD-2561J22.2,
CTA-369K23.1, CSAG1, MAGEA5P, CTD-2114J12.1, TMEM38A, HSPA6, OR9A3P, C2orf66, PRR35, LRRC66, MEX3D, RP11-468O2.1, CATSPERD, OR2B6, PSG2, AC004980.10, OR2W6P, RP11-131O15.2, ATP5PD, TAS2R41, GJC2, OR9A1P, CLNS1AP1, DIO3, CD300LB,
TPT1P14, CTD-2552B11.3, THAP12P3, RP11-1E1.2, LRRC3B, LRIF1, ADCY10, DPPA2P2, HSPA1B, TOX4, RP13-228J13.8, AC083862.6, PAGE2, INSYN2A, RP11-814E24.1, TRIM64DP, IFIT2, IL25, RSPH4A, ZNF625-ZNF20, RP11-14I17.1, LSMEM1, MEP1B, ILRUN, VGF,
SPATA31F1, CTC-429C10.7, AC004985.12, WNT16, LINGO3, HDGFL1, ODC1, RHEB, VWA3A, PSEN1, IQCB2P, KCNG2, VCX3A, CTBP2P2, RP11-753G20.2, CTD-2525I3.8, CLIC2, LYPD1, SLC6A8, OR9Q1, RP11-15H20.2, KCNS1, ONECUT2, RPL5P2, GLA,
RRAGD, YWHAG, MAP7D2, MORC4, WIPF2, GOLGA6D, SPATA31F2P, ZPR1, ERICH4, CLDN19, SOCS4, RP1-92C4.1, VCX3B, WDR49, MAGEA2, AKR1D1P1, TGM6, TUBB2A, RP11-50D9.4, GHC-602D8.2, RNASE9, UBE2V1P5, TAF9, SEPHS1P7, PPP1R15A,
MCM7, MAGEC2, ATAD5, ZNF887P, RP11-234B24.5, RP11-1167A19.6, WDR76, LHFPL3, PNP, ADAM30, REM2, ZNF473, BRI3, MAGEA2B, HMGB1P13, RP11-341D18.2, RP13-228J13.6, CTB-118P15.3, LAMP2, GPNMB, CDK2, POM121, SOWAHD, SLC43A2, CH507-236L23.2,
CH507-338C24.2, OR2B2, SIX4, ZFYVE1, EZH2, AC009541.1, CILP2, PIP4K2C, RP11-1070B7.2, MEX3B, HACD2, PRAMEF4, ZNF878, YES1, ERF, NFKBIB, NCR3LG1, CACTIN, OSTM1, AOC2, HAUS2, IL23R, APC2, ZNF367, RPS2P1,
ZNF35, SLC31A1, CEND1, INTS2, WDR47, KLHL15, ZNF433, HNRNPMP2, HSP90AA6P, PPT1, AMH, SLC7A5P2, RAB8B, ATP6V1D, DEDD2, CTD-2666L21.2, HIF1A, IFRD1, AMD1, CTC-512J12.6, MAGEA12, TWSG1, PAGE5, GAPVD1, GPATCH11P1,
TAS2R9, CFAP54, PLSCR2, SNIP1, PVRIG2P, FBXO33, WWP1P1, FEZF1, TAS2R3, ZNF443, RP11-723O4.3, SHOX2, HRK, GARRE1, PEX13, BAZ1B, ZSCAN22, KRT18P22, C9orf153, SGPP1, CABLES2, AL022344.2, STRIP2, SLC25A1P5, MARK2P17,
RP11-330M2.4, BNIP3P38, HASPIN, MTND5P26, RP11-447H19.2, HSPH1, DNAJB6, ZC3HAV1, ZNF789, TYW1B, CYCS, XKR6, MRPS15P1, GPC5, SLC10A5P1, ZNF317, RPL24P4, E2F1, RP11-309L24.4, GALR2, NOL8P1, OR52E4, AC004980.7, PPM1D, ELOVL4,
FAM180A, MTND4P32, BTBD9, ZBTB11, POLR2K, RP11-1365D11.1, HES4, KYAT1, AC073150.6, SETP17, TRIM64EP, GPRC5C, ADAM11, RP11-409O11.3, ADM, CTD-2410N18.5, HEPACAM2, CATSPER4, CDC25A, RP11-365F18.6, YTHDF2, METTL2B, RP11-325O24.5, FAM209A, RBM24,
ULBP3, KRT18P9, SLC6A21P, PHTF2, OVGP1, TXNL4B, RBL1, HOXA11, HMGB3P1, ZNF841, TET3, TUFT1, KRTAP19-5, ZNF440, DNAJB1, NOM1, RP1-47A17.1, POLR2J3, EIF4A2P2, CFHR3, PVR, RP4-792G4.3, MIMS1, ZKSCAN5, HNRNPCP7
